# SEROTONIN

Organism: Homo sapiens
Source: Probes & Drugs

Targets (44):
- SLC36A1 (solute carrier family 36 member 1): inhibitor
- DRD1 (dopamine receptor D1): partial agonist; biochemical pActivity 5.0; cellular pActivity 5.01
- MARK4 (microtubule affinity regulating kinase 4): biochemical pActivity 5.52
- AMPC: biochemical pActivity 5.55
- HTR6 (5-hydroxytryptamine receptor 6): agonist, inhibitor; biochemical pActivity 7.15; cellular pActivity 7.16
- ADRA1A (adrenoceptor alpha 1A): biochemical pActivity 4.69
- HTR4 (5-hydroxytryptamine receptor 4): agonist, inhibitor; biochemical pActivity 7.0; cellular pActivity 6.98
- TSHR (thyroid stimulating hormone receptor): biochemical pActivity 4.5
- HTR5A (5-hydroxytryptamine receptor 5A): agonist, inhibitor; biochemical pActivity 6.8; cellular pActivity 6.75
- DRD3 (dopamine receptor D3): biochemical pActivity 6.28; cellular pActivity 5.63
- ADORA3 (adenosine A3 receptor): inhibitor
- HTR3E (5-hydroxytryptamine receptor 3E): biochemical pActivity 6.88
- HTR3A (5-hydroxytryptamine receptor 3A): agonist; biochemical pActivity 6.4
- SLC6A4 (solute carrier family 6 member 4): biochemical pActivity 6.13
- MAPT (microtubule associated protein tau): biochemical pActivity 4.6
- HTR1D (5-hydroxytryptamine receptor 1D): agonist, inhibitor; biochemical pActivity 8.4; cellular pActivity 8.3
- CYP2D6 (cytochrome P450 family 2 subfamily D member 6 (gene/pseudogene)): biochemical pActivity 5.0
- HTR3D (5-hydroxytryptamine receptor 3D): biochemical pActivity 6.88
- HTR2A (5-hydroxytryptamine receptor 2A): agonist, inhibitor; biochemical pActivity 8.4; cellular pActivity 7.9
- HTR1E (5-hydroxytryptamine receptor 1E): agonist; biochemical pActivity 8.15
- SLC6A3 (solute carrier family 6 member 3): biochemical pActivity 5.57
- CHRM1 (cholinergic receptor muscarinic 1): biochemical pActivity 5.82
- NFO: biochemical pActivity 5.55
- DRD2 (dopamine receptor D2): biochemical pActivity 5.44
- DRD5 (dopamine receptor D5): agonist; biochemical pActivity 5.5
- HTR1B (5-hydroxytryptamine receptor 1B): agonist, inhibitor; biochemical pActivity 7.95; cellular pActivity 8.32
- CYP1A2 (cytochrome P450 family 1 subfamily A member 2): biochemical pActivity 5.4
- HTR7 (5-hydroxytryptamine receptor 7): agonist, inhibitor; biochemical pActivity 8.55; cellular pActivity 8.25
- HTR1A (5-hydroxytryptamine receptor 1A): agonist, inhibitor; biochemical pActivity 9.4; cellular pActivity 8.01
- HTR5BP (5-hydroxytryptamine receptor 5B, pseudogene): biochemical pActivity 6.61
- HTR3B (5-hydroxytryptamine receptor 3B): agonist; biochemical pActivity 5.8; cellular pActivity 6.47
- HTR2C (5-hydroxytryptamine receptor 2C): agonist, inhibitor; biochemical pActivity 7.7; cellular pActivity 8.79
- FBXO3 (F-box protein 3): biochemical pActivity 5.12
- RECQL (RecQ like helicase): biochemical pActivity 4.4
- SLC22A3 (solute carrier family 22 member 3): cellular pActivity 4.01
- NPSR1 (neuropeptide S receptor 1): biochemical pActivity 4.5
- SLC18A2 (solute carrier family 18 member A2): biochemical pActivity 7.01; cellular pActivity 5.64
- HTR2B (5-hydroxytryptamine receptor 2B): agonist, inhibitor; biochemical pActivity 8.15; cellular pActivity 8.9
- HTR1F (5-hydroxytryptamine receptor 1F): agonist; biochemical pActivity 8.0
- CYP3A4 (cytochrome P450 family 3 subfamily A member 4): biochemical pActivity 4.6
- HTR3C (5-hydroxytryptamine receptor 3C): biochemical pActivity 6.88
- CYP2C9 (cytochrome P450 family 2 subfamily C member 9): biochemical pActivity 4.8
- NQO2 (N-ribosyldihydronicotinamide:quinone dehydrogenase 2): biochemical pActivity 4.27
- TAAR1 (trace amine associated receptor 1): cellular pActivity 4.46
